# palmitoyl-CoA 9-desaturase activity (GO:0032896)

Organism: Homo sapiens
Source: miEAA, GO Annotations indirect mature

microRNAs (178):
hsa-let-7b-5p, hsa-let-7e-5p, hsa-miR-105-5p, hsa-miR-106a-5p, hsa-miR-106b-5p, hsa-miR-10a-5p, hsa-miR-1224-3p, hsa-miR-1229-3p, hsa-miR-1249-5p, hsa-miR-1251-3p, hsa-miR-1260a, hsa-miR-1260b, hsa-miR-1269a, hsa-miR-1269b, hsa-miR-1286, hsa-miR-1288-3p, hsa-miR-130b-3p, hsa-miR-1321, hsa-miR-142-3p, hsa-miR-142-5p, hsa-miR-143-5p, hsa-miR-149-3p, hsa-miR-149-5p, hsa-miR-155-5p, hsa-miR-17-5p,
hsa-miR-181a-5p, hsa-miR-181b-5p, hsa-miR-181c-5p, hsa-miR-181d-5p, hsa-miR-185-5p, hsa-miR-188-3p, hsa-miR-192-5p, hsa-miR-197-3p, hsa-miR-198, hsa-miR-19a-3p, hsa-miR-19b-3p, hsa-miR-203b-5p, hsa-miR-20a-5p, hsa-miR-20b-5p, hsa-miR-211-3p, hsa-miR-214-5p, hsa-miR-215-5p, hsa-miR-22-3p, hsa-miR-2861, hsa-miR-30a-5p, hsa-miR-3120-3p, hsa-miR-3133, hsa-miR-3136-5p, hsa-miR-3140-5p, hsa-miR-3148,
hsa-miR-3160-5p, hsa-miR-3173-3p, hsa-miR-3177-5p, hsa-miR-3188, hsa-miR-3190-3p, hsa-miR-323b-5p, hsa-miR-324-5p, hsa-miR-328-3p, hsa-miR-331-3p, hsa-miR-335-5p, hsa-miR-3609, hsa-miR-3659, hsa-miR-3661, hsa-miR-3671, hsa-miR-3690, hsa-miR-3692-3p, hsa-miR-3908, hsa-miR-3936, hsa-miR-3942-5p, hsa-miR-3944-5p, hsa-miR-410-5p, hsa-miR-421, hsa-miR-424-3p, hsa-miR-4262, hsa-miR-4280,
hsa-miR-4300, hsa-miR-4306, hsa-miR-4426, hsa-miR-4433a-3p, hsa-miR-4433b-3p, hsa-miR-4439, hsa-miR-4468, hsa-miR-4502, hsa-miR-4511, hsa-miR-4513, hsa-miR-4515, hsa-miR-4520-3p, hsa-miR-455-3p, hsa-miR-4638-3p, hsa-miR-4644, hsa-miR-4647, hsa-miR-4658, hsa-miR-4660, hsa-miR-4662b, hsa-miR-4668-3p, hsa-miR-4668-5p, hsa-miR-4685-5p, hsa-miR-4699-5p, hsa-miR-4703-5p, hsa-miR-4709-5p,
hsa-miR-4712-3p, hsa-miR-4722-5p, hsa-miR-4728-5p, hsa-miR-4733-5p, hsa-miR-4739, hsa-miR-4740-5p, hsa-miR-4756-5p, hsa-miR-4766-3p, hsa-miR-4796-3p, hsa-miR-484, hsa-miR-493-5p, hsa-miR-494-5p, hsa-miR-499b-5p, hsa-miR-5004-5p, hsa-miR-505-3p, hsa-miR-519d-3p, hsa-miR-526b-3p, hsa-miR-544a, hsa-miR-548ah-5p, hsa-miR-548c-3p, hsa-miR-548v, hsa-miR-551b-5p, hsa-miR-558, hsa-miR-5584-5p, hsa-miR-5590-3p,
hsa-miR-5591-5p, hsa-miR-5680, hsa-miR-574-5p, hsa-miR-583, hsa-miR-605-5p, hsa-miR-606, hsa-miR-607, hsa-miR-6071, hsa-miR-6079, hsa-miR-610, hsa-miR-625-3p, hsa-miR-631, hsa-miR-634, hsa-miR-645, hsa-miR-646, hsa-miR-6501-3p, hsa-miR-6505-3p, hsa-miR-6718-5p, hsa-miR-6726-5p, hsa-miR-6730-5p, hsa-miR-6731-5p, hsa-miR-6740-5p, hsa-miR-6748-3p, hsa-miR-6758-5p, hsa-miR-6760-5p,
hsa-miR-6785-5p, hsa-miR-6790-5p, hsa-miR-6797-5p, hsa-miR-6811-3p, hsa-miR-6828-3p, hsa-miR-6833-5p, hsa-miR-6837-5p, hsa-miR-6855-3p, hsa-miR-6856-5p, hsa-miR-6857-3p, hsa-miR-6865-3p, hsa-miR-6882-3p, hsa-miR-6883-5p, hsa-miR-6884-3p, hsa-miR-6891-5p, hsa-miR-7113-5p, hsa-miR-7114-5p, hsa-miR-7154-3p, hsa-miR-7845-5p, hsa-miR-7853-5p, hsa-miR-8078, hsa-miR-8085, hsa-miR-873-5p, hsa-miR-920, hsa-miR-92a-3p,
hsa-miR-93-5p, hsa-miR-944, hsa-miR-95-5p
